Organism: Canis lupus familiaris
Source: Gene Ontology annotations
Aspect: biological process
Evidence codes: ISS sequence or structural similarity

Genes annotated directly (2):
- PRKDC (protein kinase, DNA-activated, catalytic subunit): involved in, ISS
- PRKCD (protein kinase C delta): involved in, ISS

GO term: peptidyl-serine phosphorylation
The phosphorylation of peptidyl-serine to form peptidyl-O-phospho-L-serine.
Identifier: GO:0018105
Parent terms: is a protein phosphorylation
